# Ch, Olfactory bulb

Organism: Danio rerio
Source: singleCellBase
Tissue: Olfactory bulb

Markers, PMID 32379366 (4):
- col2a1a (collagen, type II, alpha 1a)
- col9a1a (collagen, type IX, alpha 1a)
- sox6 (SRY-box transcription factor 6)
- sox9a (SRY-box transcription factor 9a)

Papers: Fgfr3 Is a Positive Regulator of Osteoblast Expansion and Differentiation During Zebrafish Skull Vault Development
